# regulation of intracellular transport

Organism: Mus musculus
Source: Gene Ontology annotations
Aspect: biological process
Evidence codes: IDA direct assay

Any process that modulates the frequency, rate or extent of the directed movement of substances within cells.

Genes annotated directly (3):
- Reep1 (receptor accessory protein 1): involved in, IDA (has input Adra2a; has input Adra2c) PMID:24098485
- Reep2 (receptor accessory protein 2): involved in, IDA (has input Adra2a; has input Adra2c) PMID:24098485
- Reep6 (receptor accessory protein 6): involved in, IDA (has input Adra2a; has input Adra2c) PMID:24098485

Further genes annotated to more specific terms (288):
1700009N14Rik, Abca12, Abca2, Actn2, Adipoq, Agtr2, Akap1, Akap5, Akap8l, Akt1, Aldh7a1, Alkbh5, Angpt1, Anp32b, Anxa2, Apod, Arf1, Arfip1, Arhgap1, Arhgap44, Arhgap8, Arv1, Asph, Atp13a2, Atp2a1,
Atp9a, B3gat3, Bag3, Bard1, Bmp4, Borcs5, Brca1, Cabp1, Caly, Camk1, Camk4, Cd36, Cdc42, Cdh1, Cdk1, Cdk5, Cdkn2a, Cep131, Cep290, Chchd4, Chmp3, Chp1, Chp2, Chrm1, Cnih2,
Commd1, Cpsf6, Cryaa, Cryab, Csprs, Ctdspl2, Cwh43, Dab2, Dbn1, Dctn1, Ddx39a, Dennd10, Dhx9, Dmap1, Dnajc13, Dync1h1, Dynlt2b, Ect2, Efcab7, Ehd1, Ehd2, Ei24, Eipr1, Emd, Ep300,
Epm2a, Ergic3, Ezr, Fam170a, Fam76b, Fermt1, Fez1, Flna, Frat1, Frat2, Gas1, Gas6, Gbp4, Gli3, Gper1, Gripap1, Grk2, Gsk3b, Hap1, Hcls1, Hdac3, Hhex, Hm629797, Hnf4a, Hrc,
Hsp90aa1, Hsp90ab1, Hyal2, Ice1, Ier3, Ifi27, Ifng, Il6, Inpp4b, Inpp5f, Insig1, Ipo5, Iws1, Jak2, Jup, Khdrbs1, Kif20b, Kif3a, Kif5b, Lamp1, Lcp1, Ldlrap1, Lep, Lrrk2, Map1b,
Map2, Map2k1, Map2k2, Mapk1, Mapk14, Mapk3, Mapk8, Mapt, Mavs, Mdfic, Mdm2, Mecp2, Mlc1, Mllt6, Mrln, Msn, Mtmr2, Mtmr4, Mylk2, Ncbp2, Ndel1, Ndrg4, Nedd4, Nefh, Nf1,
Nf2, Nfkbia, Nolc1, Nrde2, Nsun2, Numa1, Nup153, Nup214, Nup54, Nup58, Nup62, Nus1, Nutf2, Oaz1, Oaz2, Oaz3, Park7, Pcm1, Pcnt, Pcsk9, Pdcd10, Peg12, Pgap1, Pik3r1, Pik3r2,
Pkia, Pkig, Pla2g3, Pla2g4e, Plk3, Pln, Popdc1, Ppm1a, Ppp1cc, Ppp1r12a, Prkaca, Prkcd, Prkcq, Prkd1, Prpf4b, Prr5l, Psen1, Ptgs2, Ptpn1, Ptpn11, Ptpn14, Ptpn22, Ptpn23, Ptpn5, Rab11a,
Rab11b, Rab11fip3, Rab21, Rab23, Rab29, Ran, Ranbp2, Rangap1, Rapgef3, Rasl2-9, Rbm10, Rbm22, Rbm4, Rdx, Rint1, Riok2, Ripor1, Rnf139, Rufy3, Rufy4, Sar1a, Scfd1, Scp2, Sec24b, Septin8,
Setd2, Sfn, Sh3glb1, Sh3tc2, Shh, Shisa5, Sirt6, Sirt7, Smo, Snx12, Snx3, Sorl1, Sp100, Spag5, Src, Stk11, Strit1, Stx11, Stx18, Sumo1, Tardbp, Tbc1d20, Tek, Tenm1, Tgfb1,
Tgs1, Thoc2, Thoc5, Tmed2, Tmem53, Tmem97, Tnfrsf1a, Tnnc1, Tnnt2, Tpr, Trim28, Trim46, Trim58, Ttc21b, Txn1, Uaca, Ubr5, Ufm1, Uhmk1, Use1, Usp7, Vamp2, Vamp7, Vps11, Vps35,
Wipf1, Wnk1, Xbp1, Xpo1, Xpo4, Yipf5, Ywhab, Ywhae, Zc3h12a, Zdhhc2, Zfand1, Zic1, Zpr1

Identifier: GO:0032386
Parent terms: is a regulation of transport; is a regulation of cellular localization
Regulates: regulates intracellular transport
Child terms with annotated genes: regulation of intracellular lipid transport (9); negative regulation of intracellular transport (57); positive regulation of intracellular transport (149); regulation of muscle filament sliding (4); regulation of intracellular protein transport (163); regulation of nucleocytoplasmic transport (150); regulation of ER to Golgi vesicle-mediated transport (13); regulation of recycling endosome localization within postsynapse (1); regulation of cargo loading into COPII-coated vesicle (4); regulation of calcium ion import into sarcoplasmic reticulum (5); regulation of organelle transport along microtubule (11); regulation of vacuolar transport (4); regulation of dense core granule transport (5); regulation of retrograde transport, endosome to Golgi (6); regulation of intraciliary retrograde transport (3); regulation of early endosome to late endosome transport (20); regulation of retrograde axon cargo transport (4); regulation of endocytic recycling (25)
